# tRNA (5-carboxymethoxyuridine(34)-5-O)-methyltransferase activity

Organism: Escherichia coli K-12
Source: Gene Ontology annotations
Aspect: molecular function
Evidence codes: IDA direct assay; IEA electronic annotation

Catalysis of the reaction: 5-carboxymethoxyuridine34 in tRNA + S-adenosyl-L-methionine = 5-methoxycarbonylmethoxyuridine34 in tRNA + S-adenosyl-L-homocysteine. The methylation occurs on the modified base.

Genes annotated directly (1):
- cmoM (tRNA cmo(5)U34 methyltransferase): enables, IDA PMID:26681692; IEA

Identifier: GO:0097697
Parent terms: is a tRNA (uridine) methyltransferase activity
